Bone
Homo sapiens, GeneSigDB

Table 1. Microarray-derived expression levels of genes differentially expressed during PC development Accession numbers are GenBank accession numbers for the Affymetrix probe set. Symbols are Human Genome Organization (HUGO)–approved gene symbols for the Affymetrix probe set. The numbers in the columns under the tonsil BC (TBC)  tonsil PC (TPC)  and bone marrow PC (BPC) headings represent the mean of the average difference call plus or minus the standard deviation for the given gene. Differences in expression across comparisons were significant (P < .01) unless the data cell is shaded

Tissue: Bone Marrow
Study organism: Human
Platform: affy_HuGeneFL
Source paper: PMID 12393520, Table11

Genes (24):
BCL2A1, BCL6, BLK, CD19, CD22, CD27, CD38, CD52, CD63, CD72, CD79B, CD83, CIITA, CR2, CXCR4, CXCR5, IRF4, Marrow_Zhan03_23genes, MS4A1, MYC, PTPRC, SDC1, STAT6, XBP1
